Organism: Drosophila melanogaster
Source: Alliance of Genome Resources curated wild-type expression

Genes expressed here (1):
- dsx (doublesex): (adult stage, in situ reporter) PMID:24991959; (adult stage, in situ reporter) PMID:20454565

Structure: adult doublesex pC2 (female) neuron
Doublesex-expressing neuron of the female that is part of a cluster in the posterior region of the protocerebrum. There are fewer of these cells in the female than pC2 (male) cells in the male. Approximately 16 of these cells per hemisphere arise from the CP3 (DL2) neuroblast (Ren et al., 2016).
Identifier: FBbt:00047350
Synonyms: doublesex-expressing posterior Cell-2 (female); dsx-expressing posterior Cell-2 (female); dsx-pC2 (female)
Parent terms: is a adult doublesex pC2 neuron; part of female organism
